Organism: Drosophila melanogaster
Source: TFLink, small-scale evidence

Targets (3):
- Adhr (Adh-related): inferred by curator [ORegAnno]; PMID 1547943, 9463385, 26578589
- Fbp1 (Fat body protein 1): electrophoretic mobility shift assay [REDfly]; PMID 11493575, 8293980, 20965965
- Yp1 (Yolk protein 1): DNase I footprinting,inferred by curator [ORegAnno,REDfly]; PMID 1547943, 26578589, 20965965

Transcription factor: Aef1 (Adult enhancer factor 1)
